# ischemic bone disease

Organism: Homo sapiens
Source: DISEASES (Jensen lab), knowledge channel; confidence from 1 to 5

A bone disease that results in an interruption of blood supply located in bone.

Genes annotated directly (2):
- ACAN (aggrecan): confidence 5, MedlinePlus
- COL2A1 (collagen type II alpha 1 chain): confidence 5, MedlinePlus

Identifier: DOID:0080008
Parent terms: is a bone disease
Child terms with annotated genes: osteonecrosis (1); osteochondrosis (2); osteochondritis dissecans (1)
